Organism: Homo sapiens
Source: GTRD 20.06 (part 3 of 3)
Method: at least one ChIP-seq meta-cluster of the factor in the promoter, -1000 to +100 bp from the transcription start site

Bound genes, continued:
NOM1, NONO, NOP10, NOP35P1, NORAD, NOS1, NOS2P4, NOS3, NOSIP, NOTCH1, NOTCH2, NOX4, NOX5, NOXA1, NOXO1, NPDC1, NPEPPS, NPEPPSP1, NPL, NPLOC4, NPM3, NPNT, NPPB, NPTN, NPTX1,
NR1D1, NR1H2, NR1H3, NR2C2AP, NR2F2, NR6A1, NRAV, NRBF2, NRDC, NRF1, NRIP3, NRIP3-DT, NRSN2-AS1, NRTN, NRXN1, NRXN1-DT, NSD1, NSD2, NSD3, NSFL1C, NSG2, NSL1, NSMCE2, NSRP1, NSUN2,
NSUN4, NSUN5, NT5C, NT5DC3, NTAN1, NTHL1, NTMT1, NTNG1, NUAK2, NUBP2, NUCB1, NUCB1-AS1, NUCB2, NUCKS1, NUDCD1, NUDT1, NUDT12, NUDT13, NUDT14, NUDT17, NUDT21, NUDT5, NUDT6, NUF2, NUFIP2,
NUMA1, NUP107, NUP205, NUP210L, NUP214, NUP43, NUP50, NUP50-DT, NUP54, NUP58, NUP85, NUP98, NUPR1, NUS1, NUTM1, NUTM2A-AS1, NUTM2B-AS1, NVL, NWD1, NXPE3, NXPH1, NXPH3, NYAP2, OASL, OAZ1,
OAZ3, ODAM, ODC1, ODR4, OGA, OGFOD3, OGFR, OGT, OIP5-AS1, OLA1, OLFM3, OLIG1, OLMALINC, OMA1, OMD, OPA1, OPRM1, OR10H3, OR10H4, OR13A1, OR51A2, OR51A4, OR55B1P, OR7E101P, OR7E47P,
ORC5, ORMDL3, OSBP2, OSBPL10, OSBPL1A, OSBPL3, OSBPL5, OSBPL9P5, OSCP1, OSGIN1, OTOP2, OTOR, OTUB2, P2RX6, P2RY6, P4HA1, P4HB, PA2G4, PAAF1, PABPC1, PABPC4, PABPC5-AS1, PACC1, PACRG, PACS2,
PAF1, PAFAH1B3, PAFAH2, PAIP1, PAK2, PAK4, PALB2, PALLD, PALS1, PAMR1, PAN3, PANK3, PANK4, PAPSS1, PAQR3, PAQR4, PAQR7, PARD3B, PARGP1, PARK7, PARK7P1, PARL, PARN, PARP12, PARP2,
PARP8, PART1, PARVB, PASK, PATJ, PATL1, PATZ1, PAX6, PAXBP1, PAXIP1, PAXIP1-DT, PBK, PBLD, PBX1, PBX3, PC, PCBD1, PCBD2, PCBP1-AS1, PCBP3, PCCA, PCCB, PCDH1, PCDHGA5, PCDHGA8,
PCDHGB6, PCGEM1, PCGF3, PCGF3-AS2, PCLAF, PCLO, PCM1, PCMT1, PCNX1, PCNX3, PCOLCE2, PCSK1, PCSK2, PCSK6, PCSK6-AS1, PCSK7, PCSK9, PCTP, PCYOX1, PDCD10, PDCD4, PDCD6IPP1, PDCD6IPP2, PDCL, PDE11A,
PDE2A, PDE3B, PDE4A, PDE4C, PDE4D, PDE6D, PDE6G, PDE7B, PDE7B-AS1, PDE8A, PDE9A, PDGFD, PDHB, PDIA5, PDK2, PDK4, PDLIM1, PDLIM7, PDRG1, PDS5B, PDSS1, PDXP, PDZD8, PDZRN3, PEAK1,
PELI2, PEMT, PENK-AS1, PEPD, PER1, PER3, PET117, PEX1, PEX10, PEX11B, PEX14, PEX2, PEX26, PEX3, PEX5, PEX5L, PFAS, PFDN1, PFDN4, PFDN6, PFKFB3, PFKFB3-AS1, PFKM, PFN2, PGAM1,
PGAM5, PGAP2, PGBD2, PGBD5, PGC, PGCKA1, PGGT1B, PGLYRP2, PGM2L1, PGM3, PGPEP1, PHACTR4, PHAX, PHB1, PHC1, PHF12, PHF13, PHF19, PHF20, PHF21A, PHF23, PHF8, PHIP, PHLDA1, PHLPP1,
PHPT1, PHTF2, PHYH, PI4K2A, PI4K2B, PI4KA, PIANP, PIAS1, PIAS4, PICK1, PIERCE1, PIEZO1, PIGBOS1, PIGC, PIGF, PIGK, PIGL, PIGQ, PIGT, PIH1D1, PIH1D2, PIK3C3, PIK3IP1, PIK3R1, PIK3R2,
PIK3R3, PIM3, PIP4P2, PIP5K1A, PIP5KL1, PIPOX, PITHD1, PITPNC1, PITPNM3, PITRM1, PITX1, PJA2, PKD1L2, PKD2, PKHD1L1, PKIB, PKM, PKN1, PKN2, PKNOX1, PKNOX2, PKP2, PKP4, PKP4-AS1, PLA2G15,
PLA2G4B, PLA2G4C, PLA2G4C-AS1, PLA2G7, PLAAT3, PLAC1, PLAGL2, PLB1, PLBD2, PLCB3, PLCB4, PLCD4, PLCE1, PLCXD2, PLD4, PLEKHA1, PLEKHA8, PLEKHB1, PLEKHF2, PLEKHG1, PLEKHG2, PLEKHG4, PLEKHG5, PLEKHJ1, PLEKHM1,
PLEKHM3, PLGRKT, PLK1, PLK5, PLOD2, PLOD3, PLPP2, PLPP3, PLPP7, PLXDC1, PLXNB3, PMEPA1, PMP22, PMPCB, PMS2, PMS2CL, PNCK, PNKD, PNKP, PNLIPRP1, PNLIPRP3, PNPLA3, PNPLA4, PNPLA6, PNPO,
PNPT1, PNRC1, PNRC2, POC1B-GALNT4, PODXL2, POFUT1, POFUT3, POGK, POGLUT1, POGLUT2, POLA1, POLD1, POLDIP2, POLE3, POLG, POLG2, POLI, POLR1B, POLR1F, POLR1G, POLR2B, POLR2C, POLR2D, POLR2E, POLR2H,
POLR2J4, POLR3B, POLR3E, POLR3F, POLR3G, POLR3H, POLR3K, POM121, POM121L2, POMGNT2, POMT2, PON1, POP1, POPDC1, POPDC1-AS1, POR, PORCN, PORCN-DT, POT1, POU2F3-AS1, PPA2, PPARA, PPARD, PPCDC, PPDPFL,
PPEF1, PPFIA1, PPFIA2, PPFIA3, PPFIA4, PPFIBP2, PPIAP46, PPID, PPIE, PPIG, PPIL3, PPIL4, PPM1A, PPM1D, PPM1E, PPM1H, PPM1N, PPP1CC, PPP1R10P1, PPP1R12B, PPP1R12C, PPP1R13L, PPP1R14B, PPP1R14B-AS1, PPP1R14C,
PPP1R16A, PPP1R37, PPP1R42, PPP1R8, PPP1R8P1, PPP1R9B, PPP2R2A, PPP2R2C, PPP2R3B, PPP2R5B, PPP2R5C, PPP3CC, PPP4R1, PPP4R2, PPP4R3A, PPP5D1P, PPP6C, PPP6R2, PPP6R3, PPRC1, PPWD1, PRAF2, PRAME, PRCC, PRCP,
PRDM10, PRDM15, PRDM2, PRDM4, PRDX2, PRDX4, PREX1, PRH1, PRH1-PRR4, PRICKLE3, PRIM1, PRKAA2, PRKAB1, PRKAB2, PRKACA, PRKACB, PRKAG2, PRKAR1A, PRKAR2A, PRKAR2A-AS1, PRKCD, PRKCH, PRKCH-AS2, PRKCI, PRKCZ,
PRKD1, PRKDC, PRKG1-AS1, PRKN, PRLHR, PRLR, PRMT1, PRMT5, PRMT5-DT, PRMT6, PRMT7, PRMT8, PRODH2, PROM2, PRPF18, PRPF3, PRPF31, PRPSAP1, PRR18, PRR4, PRR5L, PRRC1, PRRC2C, PRRG2, PRRT1B,
PRRT3, PRRT3-AS1, PRSS16, PRSS27, PRSS51, PRSS8, PRTG, PRUNE1, PSD2, PSD3, PSEN2, PSMA1, PSMA7, PSMB3, PSMB7, PSMC2, PSMC3, PSMD11, PSMD12, PSMD2, PSMD3, PSMD4, PSMD6, PSMD9, PSMF1,
PSMG2, PSMG3, PSTK, PSTPIP2, PTBP1, PTCD1, PTCD2, PTCD3, PTCH1, PTDSS1, PTDSS2, PTEN, PTENP1, PTGES3, PTGES3L, PTGES3L-AARSD1, PTGES3P4, PTGS2, PTK2, PTK6, PTMA, PTMS, PTOV1, PTP4A1, PTP4A2,
PTPA, PTPDC1, PTPN2, PTPN4, PTPN5, PTPN9, PTPRD, PTPRF, PTPRG-AS1, PTPRK, PTPRM, PTPRN, PTPRN2, PTPRS, PUF60, PUM1, PUM2, PUS3, PVT1, PXK, PXT1, PXYLP1, PYM1, QKI, QRFPR,
QRICH1, QTMAN, QTRT1, R3HCC1, R3HCC1L, RAB11A, RAB11FIP1, RAB11FIP2, RAB11FIP3, RAB11FIP4, RAB11FIP5, RAB12, RAB14, RAB18, RAB1A, RAB1B, RAB27A, RAB29, RAB30, RAB30-DT, RAB33B, RAB35-AS1, RAB39A, RAB3B, RAB3C,
RAB3D, RAB3GAP1, RAB3GAP2, RAB3IP, RAB40C, RAB44, RAB4A, RAB4A-AS1, RAB5C, RAB6A, RAB7A, RAB8B, RABAC1, RABEP1, RABEP2, RABGAP1, RABGEF1, RABGGTA, RAC1, RACK1, RAD1, RAD21, RAD23B, RAD51B, RAD51C,
RAD54L, RAD9B, RADIL, RAE1, RAET1E, RAF1, RAG1, RAI1, RALBP1, RALGAPA1, RALGAPA2, RALGDS, RAMAC, RAMACL, RANBP10, RANBP17, RANGAP1, RAP1A, RAP2A, RAP2B, RAPGEF1, RAPGEF3, RAPH1, RARA, RARB,
RARS1, RASAL2, RASAL2-AS1, RASAL3, RASGRF1, RASGRP2, RASIP1, RASSF9, RB1, RB1-DT, RBBP5, RBBP8, RBBP8NL, RBBP9, RBFADN, RBIS, RBKS, RBL1, RBL2, RBM10, RBM17, RBM18, RBM19, RBM25, RBM27,
RBM27-POU4F3, RBM28, RBM34, RBM38, RBM39, RBM39P1, RBM41, RBM45, RBM47, RBM48, RBM4B, RBM5, RBM6, RBM7, RBM8A, RBMS2, RBMS3, RBMS3-AS3, RBPJ, RBPJL, RBPMS, RBPMS2, RC3H2, RCAN1, RCAN2,
RCAN2-DT, RCC1, RCC1L, RCC2P4, RCOR1, RCOR2, RCOR3, RDH11, RECQL5, REEP3, RELCH, RELN, REP15, RERE, RERG, RESF1, RESP18, REST, RETSAT, REX1BD, REXO2, RF02164, RFC1, RFC2, RFC3,
RFESD, RFFL, RFNG, RFX1, RFX2, RFX3, RFXANK, RGMB, RGMB-AS1, RGS3, RGS5, RGS9, RGSL1, RHBDD1, RHBDD2, RHBDL1, RHEB, RHNO1, RHOBTB2-AS1, RHOF, RHOG, RHOT2, RHPN1, RIC3, RIC3-DT,
RIC8A, RIDA, RIF1, RILPL2, RIMS1, RIN3, RING1, RIOK2, RIPK1, RIPK4, RLF, RMDN1, RMP24P1, RMP64, RN7SK, RN7SKP112, RN7SKP114, RN7SKP12, RN7SKP140, RN7SKP175, RN7SKP181, RN7SKP182, RN7SKP194, RN7SKP223, RN7SKP244,
RN7SKP59, RN7SKP68, RN7SKP92, RN7SL1, RN7SL244P, RN7SL3, RN7SL300P, RN7SL309P, RN7SL342P, RN7SL382P, RN7SL392P, RN7SL41P, RN7SL449P, RN7SL454P, RN7SL482P, RN7SL494P, RN7SL546P, RN7SL58P, RN7SL690P, RN7SL736P, RN7SL802P, RN7SL824P, RNA5SP117, RNA5SP19, RNA5SP21,
RNA5SP232, RNA5SP256, RNA5SP304, RNA5SP371, RNA5SP399, RNA5SP40, RNA5SP440, RNA5SP456, RNA5SP60, RNA5SP66, RNA5SP91, RNASE11, RNASE12, RNASE4, RNASEH2A, RNASEH2C, RNASEK, RNASEK-C17orf49, RNF10, RNF114, RNF121, RNF130, RNF145, RNF157, RNF157-AS1,
RNF166, RNF187, RNF19A, RNF207, RNF212-DT, RNF212B, RNF213, RNF213-AS1, RNF214, RNF216, RNF216P1, RNF224, RNF24, RNF32, RNF32-DT, RNF4, RNF44, RNF6, RNF7, RNFT2, RNMT, RNPC3, RNPC3-DT, RNU1-108P, RNU1-6P,
RNU1-8P, RNU2-31P, RNU2-37P, RNU4-12P, RNU4-71P, RNU4-84P, RNU4ATAC18P, RNU5A-5P, RNU5B-1, RNU6-1, RNU6-1006P, RNU6-1008P, RNU6-1009P, RNU6-1034P, RNU6-1062P, RNU6-1101P, RNU6-1225P, RNU6-1243P, RNU6-1271P, RNU6-1309P, RNU6-1310P, RNU6-170P, RNU6-181P, RNU6-226P, RNU6-228P,
RNU6-232P, RNU6-236P, RNU6-270P, RNU6-294P, RNU6-310P, RNU6-339P, RNU6-361P, RNU6-362P, RNU6-409P, RNU6-466P, RNU6-527P, RNU6-545P, RNU6-550P, RNU6-563P, RNU6-616P, RNU6-744P, RNU6-8, RNU6-806P, RNU6-826P, RNU6-847P, RNU6-864P, RNU6-89P, RNU6-9, RNU6-924P, RNU6-92P,
RNU6-937P, RNU6-944P, RNU6-992P, RNU6-999P, RNU7-115P, RNU7-116P, RNU7-140P, RNU7-27P, RNU7-43P, RNU7-57P, RNU7-59P, RNU7-90P, RNY1, RNY3, RNY3P12, RNY3P4, RNY3P7, ROBO1, ROBO3, ROCK1P1, ROR1, RORA-AS2, RORC, RPA2, RPAP1,
RPF1, RPF2, RPGRIP1L, RPH3A, RPIA, RPL10P11, RPL10P12, RPL12, RPL13A, RPL13P7, RPL15, RPL17P17, RPL18, RPL18A, RPL18P10, RPL19P14, RPL21P131, RPL21P27, RPL21P42, RPL22, RPL22L1, RPL23AP79, RPL26, RPL26L1, RPL26L1-AS1,
RPL27A, RPL29, RPL3, RPL30P3, RPL31, RPL31P20, RPL32P20, RPL32P30, RPL34P29, RPL35P9, RPL36, RPL37, RPL37AP3, RPL4, RPL41P2, RPL5P28, RPL5P7, RPL6, RPL6P28, RPL7A, RPL7AP26, RPL7AP47, RPL7L1P9, RPL7P24, RPL8,
RPL9, RPL9P17, RPN1, RPN2, RPP14, RPP21, RPP30, RPP38-DT, RPP40, RPPH1, RPRD1B, RPS10P8, RPS11, RPS12P13, RPS12P29, RPS13, RPS14, RPS15, RPS16, RPS17, RPS18, RPS19P5, RPS20, RPS20P17, RPS20P23,
RPS20P33, RPS23P10, RPS25P3, RPS26, RPS28, RPS29, RPS2P37, RPS2P57, RPS3A, RPS4X, RPS4XP14, RPS4XP20, RPS5, RPS6KB1, RPS6KB2, RPS6KC1, RPS7, RPSA, RPSAP18, RPSAP31, RPTOR, RRAGA, RREB1, RRP1, RRP12,
RRP15, RRP1B, RRP7BP, RRS1, RRS1-DT, RSAD1, RSBN1, RSL1D1, RTEL1, RTF2, RTN1, RTN4, RTN4RL2, RTRAF, RTTN, RUFY1, RUFY3, RUNDC1, RUNDC3A, RUNDC3B, RUNX1T1, RUSC1, RUVBL1-AS1, RWDD1, RWDD3-DT,
RXFP3, RXRA, RXRB, RYK, S100A11, S100A11P9, S100A9, S100PBP, SAAL1, SACK1D, SACM1L, SAE1, SAMD12, SAMD13, SAMD14, SAMD3, SAMD8, SAP30, SAP30-DT, SAP30BP, SAR1A, SAR1B, SARAF, SARDH, SARS2,
SASS6, SAT2, SATB2, SAXO5, SBDS, SBF2, SBNO2, SBSN, SCAF1, SCAF8, SCAMP1, SCAMP1-AS1, SCAMP4, SCAMP5, SCAND1, SCAND3, SCAP, SCAPER, SCARA5, SCARNA16, SCARNA2, SCFD2, SCG2, SCG3, SCGB1D2,
SCGN, SCHIP1, SCHLAP1, SCML1, SCML2, SCN2A, SCN5A, SCNN1A, SCNN1D, SCO1, SCP2, SCRIB, SCRT1, SCUBE1, SDAD1P1, SDCBPP3, SDCCAG8, SDF4, SDHAF3, SDHAP1, SDHAP2, SDHAP4, SDR16C6P, SEC11C, SEC13,
SEC14L1, SEC14L5, SEC22B, SEC23A, SEC24A, SEC24B, SEC24C, SEC24D, SEC31A, SEC61A1, SEC61A2, SEC61B, SEC62, SEC63, SECISBP2, SECISBP2L, SEH1L, SEL1L, SEL1L3, SELENOH, SELENOP, SELENOW, SEM1, SEMA3C, SEMA3D,
SEMA4A, SEMA4B, SEMA6A, SENP2, SENP6, SEPSECS, SEPTIN10, SEPTIN2, SEPTIN7P2, SEPTIN9-DT, SERGEF, SERINC4, SERINC5, SERPINI1, SESN1, SESN3, SETBP1, SETBP1-DT, SETD1A, SETD1B, SETD2, SETD5, SETDB2, SETMAR, SETX,
SEZ6, SEZ6L2, SF3A2, SF3B3, SF3B5, SF3B6, SFMBT1, SFSWAP, SFT2D2, SFXN5, SGK3, SGO2, SGPL1, SGPP1, SGSM1, SGTA, SH2B1, SH2D3A, SH2D6, SH3BGRL2, SH3D19, SH3GL1, SH3GL2, SH3KBP1, SH3PXD2A-AS1,
SH3PXD2B, SH3YL1, SHANK2, SHARPIN, SHCBP1, SHF, SHFL, SHKBP1, SHLD2, SHLD3, SHPK, SHQ1, SHROOM3, SI, SIAH2, SIDT2, SIL1, SIMC1, SIN3B, SINHCAF, SIPA1, SIPA1L1, SIPA1L3, SIRAL2, SIRPA,
SIRT2, SIRT6, SIX5, SIX6, SKAP2, SKIC2, SKIC3, SKIC8, SKIL, SKP1, SKP2, SLBP, SLC10A7, SLC11A2, SLC12A1, SLC12A2, SLC12A2-DT, SLC12A7, SLC13A3, SLC14A2, SLC15A1, SLC16A12-AS1, SLC16A2, SLC16A6, SLC17A3,
SLC17A6, SLC18A2-AS1, SLC19A1, SLC19A2, SLC20A2, SLC22A10, SLC22A15, SLC22A16, SLC22A23, SLC24A1, SLC25A13, SLC25A15, SLC25A16, SLC25A19, SLC25A23, SLC25A24, SLC25A25, SLC25A29, SLC25A39, SLC25A4, SLC25A44, SLC25A48, SLC25A51, SLC25A6, SLC25A6P6,
SLC26A2, SLC27A4, SLC27A5, SLC2A1, SLC2A9, SLC2A9-AS1, SLC30A4, SLC30A6, SLC33A1, SLC35A3, SLC35A4, SLC35B4, SLC35C1, SLC35D4, SLC35E1, SLC35E2B, SLC35F1, SLC35F2, SLC35F5, SLC35F6, SLC37A3, SLC38A1, SLC38A10, SLC38A2, SLC38A2-AS1,
SLC38A4-AS1, SLC38A7, SLC38A9, SLC39A11, SLC39A13, SLC39A3, SLC39A8, SLC41A3, SLC43A1, SLC44A1, SLC44A2, SLC45A4, SLC48A1, SLC4A1AP, SLC4A2, SLC5A3, SLC60A1, SLC60A2-DT, SLC66A1LP, SLC66A2, SLC6A11, SLC6A3, SLC6A6, SLC7A11, SLC7A2,
SLC7A5, SLC7A6, SLC7A6OS, SLC8A2, SLC8B1, SLC9A1, SLC9A3-OT1, SLC9A6, SLC9D1, SLCO4A1, SLIRP, SLIT1, SLMAP, SLX4, SLX4IP, SLX9, SMAD2, SMAD3-AS1, SMAGP, SMAP1, SMARCA1, SMARCA5, SMARCB1, SMARCC2, SMARCD2,
SMARCD3, SMARCE1, SMC3, SMCO4, SMG1P3, SMG5, SMG6, SMG8, SMIM10L1, SMIM12, SMIM13, SMIM14, SMIM14-DT, SMIM19, SMIM3, SMN1, SMN2, SMOX, SMPD3, SMPD4, SMPD4P1, SMTN, SMU1, SMUG1, SMURF1,
SMYD3, SMYD4, SNAI2, SNAI3-AS1, SNAP23, SNAP25-AS1, SNAP29, SNAP47, SNAPC3, SNAPC4, SNAPIN, SNF8, SNHG11, SNHG12, SNHG16, SNHG17, SNHG19, SNHG20, SNHG29, SNHG31, SNHG32, SNHG5, SNHG7, SNIP1, SNORA13,
SNORA16A, SNORA60, SNORA63C, SNORA68B, SNORA70G, SNORA71A, SNORD115-3, SNORD12B, SNORD2, SNORD48, SNORD54, SNORD60, SNORD71, SNORD84, SNRNP25, SNRNP27, SNRNP70, SNRPB, SNRPB2, SNRPC, SNRPD1, SNRPD3, SNRPE, SNRPN, SNTG1,
SNURF, SNW1, SNX1, SNX11, SNX12, SNX16, SNX17, SNX19, SNX25, SNX27, SNX29, SNX30, SNX30-DT, SNX31, SNX6, SOAT1, SOCS2, SOCS2-AS1, SOD1, SOD2, SORBS1, SORD, SOX12, SOX2-OT, SOX6,
SP1, SP4, SPACA9, SPAG1, SPAG17, SPAG4, SPAG5, SPAG8, SPAG9, SPART, SPART-AS1, SPATA17, SPATA2, SPATA20, SPATA24, SPATA31E1, SPATA31G1, SPATA41, SPC24, SPC25, SPCS2, SPECC1, SPECC1-DT, SPECC1L, SPECC1L-ADORA2A,
SPEF1, SPEF2, SPESP1, SPG11, SPG21, SPHK1, SPHK2, SPICE1, SPINK13, SPINT2, SPINT3, SPIRE2, SPMAP2, SPMIP4, SPNS1, SPOCD1, SPOP, SPOPL, SPPL2B, SPRED1, SPRED2, SPRING1, SPRYD4, SPRYD7, SPSB3,
SPTBN4, SQSTM1, SRC, SRCAP, SRCIN1, SREBF1, SREBF2, SREK1IP1, SRFBP1, SRI, SRP19, SRP54, SRP72P2, SRP9, SRPRA, SRPRB, SRR, SRRM2, SRRM3, SRSF10, SRSF11, SRSF2, SRSF7, SRXN1, SS18,
SS18L1, SSBP2, SSBP3, SSBP3P4, SSC4D, SSH1, SSR1, SSR2, SSR3, SSUH2, ST20, ST20-MTHFS, ST3GAL2, ST3GAL4, ST3GAL6, ST6GALNAC6, ST7L, ST8SIA1, ST8SIA6, STAC, STAG3, STARD10, STARD13, STARD9, STAT1,
STAT3, STAU1, STC1, STEAP1, STEEP1, STH, STIM2, STIP1, STK17A, STK25, STK3, STK32C, STK33, STK35, STK38L, STKLD1, STMN3, STMP1, STN1, STOML1, STOML2, STON2, STRADB, STRAP, STRBP,
STRN3, STUM, STX10, STX16, STX16-NPEPL1, STX17, STX18, STX18-AS1, STX19, STX3, STX4, STX5, STX6, STX8, STXBP1, STXBP3, STXBP5-AS1, STXBP5L, STYK1, STYXL2, SUB1, SUCLG1, SUCLG2-DT, SUDS3, SUGCT,
SUGCT-AS1, SUGP1, SUGP2, SUGT1P1, SULT1C4, SUMO2, SUMO2P12, SUMO2P19, SUMO3, SUN5, SUOX, SUPT5H, SUPT7L, SURF4, SUSD3, SUSD6, SVIP, SVOP, SWSAP1, SWT1, SYCE2, SYCP2L, SYF2P2, SYMPK, SYN1,
SYNDIG1L, SYNE1, SYNE2, SYNE4, SYNJ1, SYNJ2BP, SYNJ2BP-COX16, SYNM, SYP, SYPL1, SYT14, SYT3, SYT4, SYT5, SYT6, SYTL4, SYTL5, TAB3P1, TACC1, TACC3, TACO1, TACR1-AS1, TADA3, TAF11, TAF1B,
TAF1L, TAF2, TAF3, TAF5, TAF9BP2, TAFA2, TAFA4, TAGAP-AS1, TAGLN2P2, TAMM41, TANK, TAOK1, TAOK2, TAOK3, TAPT1, TARBP2, TARS2, TAS1R1, TASL, TASOR, TASOR2, TATDN3, TAX1BP1-AS1, TBC1D1, TBC1D10A,
TBC1D13, TBC1D19, TBC1D2, TBC1D20, TBC1D24, TBC1D28, TBC1D2B, TBC1D30, TBC1D31, TBC1D3P7, TBC1D5, TBC1D8, TBC1D9B, TBCC, TBCD, TBCEL, TBL1X, TBL1XR1, TBL3, TBPL1, TBX3, TBX6, TCAIM, TCAM1P, TCEA2,
TCEAL8P1, TCEANC2, TCERG1, TCERG1L, TCF12, TCF25, TCF3, TCF4, TCF7L2, TCFL5, TCP11L2, TCP11X3P, TCTN3, TDP1, TDRD10, TDRD7, TDRKH, TDRKH-AS1, TEAD1, TEC, TEFM, TEN1-CDK3, TENM3, TENT4A, TENT5A,
TERF2, TERT, TES, TESC, TESMIN, TEX10, TEX14, TEX2, TEX36, TEX38, TEX48, TEX9, TFAP2A, TFAP2C, TFAP4, TFCP2L1, TFDP2, TFE3, TFEB, TFPT, TG, TGFBI, TGM1, THAP11, THAP12,
THAP4, THAP9-AS1, THBS1, THNSL2, THOC1, THOC2, THOC7, THRA, THRSP, THSD4, THUMPD1, THYN1, TIA1, TIAL1, TIGD4, TIGD5, TIGD7, TIMM13, TIMM21, TIMM22, TIMM23, TIMM44, TIPARP, TIPIN, TJP2,
TJP3, TKT, TLCD3B, TLE4, TLE5, TLE6, TLK2, TLL2, TLR1, TLR6, TM2D1, TM2D2, TM6SF2, TM7SF2, TM7SF3, TM9SF1, TM9SF4, TMA7, TMBIM1, TMBIM6, TMC6, TMCC1, TMCO1, TMED1, TMED3,
TMED9, TMEM101, TMEM102, TMEM105, TMEM109, TMEM11, TMEM11-DT, TMEM115, TMEM116, TMEM117, TMEM125, TMEM127, TMEM130, TMEM131L, TMEM132A, TMEM134, TMEM135, TMEM145, TMEM147-AS1, TMEM14C, TMEM150A, TMEM160, TMEM161A, TMEM161B, TMEM161B-DT,
TMEM164, TMEM168, TMEM170A, TMEM177, TMEM18, TMEM18-DT, TMEM181, TMEM183A, TMEM184B, TMEM186, TMEM192, TMEM196, TMEM198B, TMEM200A, TMEM201, TMEM203, TMEM204, TMEM208, TMEM222, TMEM242, TMEM245, TMEM250, TMEM254, TMEM258, TMEM259,
TMEM260, TMEM263, TMEM263-DT, TMEM268, TMEM273, TMEM33, TMEM39A, TMEM39B, TMEM41A, TMEM44, TMEM45A, TMEM59, TMEM60, TMEM61, TMEM62, TMEM63C, TMEM69, TMEM70, TMEM72, TMEM74B, TMEM79, TMEM80, TMEM87B, TMEM97, TMEM9B,
TMOD1, TMOD2, TMPPE, TMPRSS11F, TMPRSS3, TMPRSS6, TMT1A, TMTC1, TMTC2, TMTC3, TMUB1, TNFAIP1, TNFAIP2, TNFRSF10A, TNFRSF10A-DT, TNFRSF10B-AS1, TNFRSF10C, TNFRSF1B, TNIK, TNIP1, TNIP2, TNK2, TNPO1, TNPO2, TNRC18,
TNRC6B, TNS2-AS1, TNS3, TOB2, TOE1, TOGARAM1, TOLLIP, TOMM20L, TOMM20P3, TOMM22, TOMM40, TONSL, TOP3A, TOP3B, TOPBP1, TOR1A, TOR1AIP1, TOR2A, TP53, TP53I11, TP53I3, TP53INP1, TPD52, TPD52L1, TPH2,
TPM1, TPM4, TPR, TPRKB, TPT1, TRA2B, TRABD, TRABD2B, TRADD, TRAF2, TRAF6, TRAF7, TRAK1, TRAK2, TRAM1, TRAM2, TRAM2-AS1, TRAPPC12, TRAPPC13, TRAPPC2B, TRAPPC3, TRAPPC5, TRAPPC8, TRAV41, TRAV5,
TRBV21-1, TRDMT1, TRGV1, TRGV4, TRIAP1, TRIM11-AS1, TRIM13, TRIM14, TRIM16, TRIM16L, TRIM23, TRIM3, TRIM33, TRIM4, TRIM41, TRIM44, TRIM45, TRIM49D1, TRIM59, TRIM67, TRIM8, TRIM9, TRIO, TRIP10, TRIP12,
TRIP4, TRIQK, TRIR, TRMT1, TRMT10C, TRMT13, TRMT1L, TRMT44, TRMT61A, TRMT61B, TRPC4AP, TRPC7, TRPM8, TRPS1, TRUB1, TSACC, TSC1, TSC2, TSC22D1, TSC22D4, TSEN15, TSEN54, TSFM, TSGA10, TSHZ3,
TSLIG3B, TSLIG3C, TSN, TSNAX, TSNAX-DISC1, TSNAX-DT, TSNAXIP1, TSPAN1, TSPAN10, TSPAN3, TSPEAR, TSPEAR-AS1, TSPYL1, TSPYL2, TSR2, TSR3, TSSC4, TSSK3, TSSK6, TSTD3, TTBK1, TTC12, TTC14, TTC14-DT, TTC17,
TTC23, TTC33, TTC39A, TTC39C, TTC4, TTC5, TTC6, TTC8, TTC9B, TTF1, TTI2, TTLL1, TTLL12, TTLL4, TTLL7, TTLL9, TTYH2, TUBA1C, TUBA3D, TUBA3FP, TUBA4A, TUBB, TUBG2, TUBGCP3, TUBGCP4,
TULP2, TULP3, TUT1, TUT7, TVP23B, TWF2, TXLNGY, TXNDC11, TXNDC12, TXNDC15, TXNDC16, TXNDC9, TXNIP, TXNL1, TXNL4B, TXNRD1, TYW1, TYW2, TZMP1, U2AF2, U2SURP, U2SURP-AS1, UBA1, UBA2, UBAC1,
UBALD1, UBALD2, UBAP2, UBB, UBC, UBE2B, UBE2CP2, UBE2D1, UBE2D2, UBE2D4, UBE2E1, UBE2F, UBE2F-SCLY, UBE2H, UBE2I, UBE2J2, UBE2Q1, UBE2V1, UBE2V1P4, UBE2V2, UBE3B, UBE3C, UBE3D, UBE4A, UBFD1,
UBL7, UBL7-DT, UBOX5, UBQLN1, UBQLN1-AS1, UBQLN2, UBQLN4, UBR2, UBTF, UBXN10-AS1, UBXN2B, UBXN4, UCKL1, UFD1, UFL1, UFSP2, UGCG, UGT2B10, UGT2B11, UGT2B15, UGT2B26P, UGT2B28, UHRF2, UIMC1, ULBP1,
ULBP3, ULK2, ULK4, UNC13A, UNC5B, UNC80, UNC93B1, UNG, UNK, UQCC4, UQCC6, UQCR10, UQCR11, UQCRB, UQCRB-AS1, UQCRC2, UQCRH, URGCP, URI1, UROD, USH1G, USHBP1, USP10, USP14, USP15,
USP19, USP2, USP2-AS1, USP22, USP25, USP28, USP3, USP3-AS1, USP30, USP34, USP35, USP36, USP39, USP4, USP40, USP43, USP44, USP45, USP47, USP48, USP49, USP53, USP54, USP8P1, USPL1,
UTP11, UTP20, UTP23, UTP3, UTRN, UTS2B, UVSSA, UXS1, UXT, VAMP4, VAMP7, VANGL1, VAPA, VAPB, VARS2, VASN, VASP, VAT1, VAV1, VCPIP1, VCPKMT, VEZT, VGF, VHRT, VIM,
VIM-AS1, VIP, VIPAS39, VIRMA, VKORC1, VLDLR, VLDLR-AS1, VMA12, VMAC, VN1R105P, VN1R2, VOPP1, VPS11, VPS13B, VPS13C, VPS13D, VPS16, VPS25, VPS29, VPS33A, VPS36, VPS37B, VPS37D, VPS41, VPS45,
VPS50, VPS51, VPS72, VPS8, VRK1, VRK3, VSIG10L, VSIR, VTA1, VTI1A, VTN, VTRNA1-1, VTRNA1-2, VWA8, VWA8-AS1, VWC2L, VXN, WARS1, WARS2, WASF1, WASHC2A, WASHC2C, WASHC2FP, WASHC3, WBP2,
WDFY2, WDPCP, WDR11, WDR11-DT, WDR12, WDR24, WDR25, WDR31, WDR36, WDR38, WDR43, WDR45, WDR45B, WDR46, WDR5, WDR53, WDR59, WDR64, WDR70, WDR73, WDR74, WDR77, WDR81, WDR87, WDR89,
WDR90, WDTC1, WIPI1, WIZ, WNK1, WNT10A, WNT2B, WRAP53, WRAP73, WRNIP1, WT1, WTAP, WWC2, WWC2-AS2, WWC3, WWP1, WWP2, XCR1, XKR6, XKR9, XNDC1N, XPO1, XPO4, XPO6, XPOT,
XPOTP1, XRCC5, XRN1, XRRA1, XTBD1, XXYLT1, XYLB, YAP1, YARS1, YBX1P7, YDJC, YES1, YIF1A, YIF1B, YIPF1, YIPF6, YJU2, YJU2B, YME1L1, YOD1, YPEL1, YPEL2, YPEL3, YRDC, YTHDC2,
YWHAG, YWHAQ, YY1AP1, Y_RNA, Z82244.2, Z95114.1, Z99572.1, ZBBX, ZBED3-AS1, ZBED5, ZBED5-AS1, ZBED8L, ZBTB11-AS1, ZBTB14, ZBTB16, ZBTB20, ZBTB20-AS1, ZBTB20-AS4, ZBTB22, ZBTB35, ZBTB37, ZBTB38, ZBTB39, ZBTB40, ZBTB44,
ZBTB45, ZBTB6, ZBTB7B, ZC2HC1C, ZC3H3, ZC3H6, ZC3H8, ZC3HC1, ZCCHC14, ZCCHC2, ZCCHC4, ZCCHC7, ZCCHC8, ZDHHC1, ZDHHC11, ZDHHC14, ZDHHC18, ZDHHC4, ZDHHC6, ZDHHC8, ZDHHC9, ZEB1, ZEB1-AS1, ZER1, ZFAND2A,
ZFAND6, ZFHX2, ZFP1, ZFP28, ZFP28-DT, ZFP30, ZFP36L1, ZFP37, ZFP41, ZFP90, ZFPL1, ZFR, ZFTA, ZFYVE1, ZFYVE19, ZFYVE27, ZFYVE28, ZFYVE9P1, ZGLP1, ZGPAT, ZIC3, ZIC4, ZIK1, ZIM2-AS1, ZKSCAN2,
ZKSCAN5, ZMAT1, ZMAT2, ZMAT5, ZMIZ1, ZMIZ1-AS1, ZMIZ2, ZMYM3, ZMYM4, ZMYM6, ZMYND15, ZMYND8, ZNF10, ZNF106, ZNF112, ZNF133, ZNF136, ZNF140, ZNF141, ZNF143, ZNF143-AS1, ZNF146, ZNF155, ZNF165, ZNF169,
ZNF17, ZNF18, ZNF181, ZNF184, ZNF185, ZNF189, ZNF202, ZNF205, ZNF207, ZNF211, ZNF212, ZNF213-AS1, ZNF214, ZNF219, ZNF221, ZNF223, ZNF224, ZNF225, ZNF225-AS1, ZNF226, ZNF227, ZNF229, ZNF23, ZNF230, ZNF230-DT,
ZNF232, ZNF232-AS1, ZNF233, ZNF235, ZNF24, ZNF252P, ZNF253, ZNF256, ZNF26, ZNF263, ZNF268, ZNF274, ZNF277, ZNF28, ZNF280B, ZNF280C, ZNF280D, ZNF282, ZNF283, ZNF285, ZNF286A, ZNF286B, ZNF292, ZNF3, ZNF30,
ZNF302, ZNF304, ZNF317, ZNF32, ZNF324B, ZNF335, ZNF337, ZNF337-AS1, ZNF341-AS1, ZNF343, ZNF350, ZNF354A, ZNF354B, ZNF358, ZNF37A, ZNF383, ZNF391, ZNF396, ZNF398, ZNF408, ZNF415, ZNF416, ZNF417, ZNF419, ZNF423,
ZNF433-AS1, ZNF436, ZNF436-AS1, ZNF443, ZNF444, ZNF45, ZNF451, ZNF461, ZNF462, ZNF470, ZNF470-DT, ZNF471, ZNF490, ZNF491, ZNF500, ZNF501, ZNF507, ZNF518A, ZNF528, ZNF529, ZNF529-AS1, ZNF530, ZNF540, ZNF547, ZNF548,
ZNF550, ZNF551, ZNF552, ZNF554, ZNF555, ZNF561, ZNF561-AS1, ZNF565, ZNF567, ZNF569, ZNF57, ZNF570, ZNF571, ZNF573, ZNF579, ZNF580, ZNF581, ZNF582, ZNF582-DT, ZNF583, ZNF585B, ZNF586, ZNF589, ZNF605, ZNF609,
ZNF628, ZNF629, ZNF649, ZNF658, ZNF667, ZNF667-AS1, ZNF677, ZNF680, ZNF687, ZNF689, ZNF691, ZNF691-DT, ZNF696, ZNF7, ZNF703, ZNF704, ZNF706, ZNF714, ZNF717, ZNF718, ZNF726, ZNF736, ZNF737, ZNF747, ZNF747-DT,
ZNF749, ZNF75A, ZNF76, ZNF767P, ZNF768, ZNF770, ZNF773, ZNF774, ZNF775, ZNF776, ZNF782, ZNF784, ZNF791, ZNF792, ZNF793, ZNF799, ZNF800, ZNF814, ZNF821, ZNF827, ZNF833P, ZNF837, ZNF839, ZNF85, ZNF850,
ZNF850-DT, ZNF875, ZNF879, ZNF880, ZNF892, ZNHIT3, ZNHIT6, ZNRF1, ZRANB2-DT, ZSCAN16-AS1, ZSCAN2, ZSCAN20, ZSCAN25, ZSCAN31, ZSCAN9, ZSWIM4, ZSWIM6, ZSWIM8, ZUP1, ZW10, ZWILCH, ZYG11A, ZYX, ZZEF1

Factor: MTOR (mechanistic target of rapamycin kinase)
